# intestinal cell

Organism: Caenorhabditis briggsae
Source: WormBase anatomy annotations

any of 20 large epithelial cells which form a tube and are mostly situated as bilaterally symmetric pairs around the tubular lumen. Each of these cell pairs forms an intestinal ring ( II-IX int rings). The most anterior intestinal ring (int ring I), however, is made of four cells. Intestinal cells contain large nuclei with large nucleoli and numerous autofluorescent granules in their cytoplasm.

Genes expressed here (1):
- Cbr-csr-1 (Protein CBR-CSR-1): WBPaper00046163

Identifier: WBbt:0005792
Parent terms: is a Cell; part of intestine
